# sucrose transmembrane transporter activity

Organism: Arabidopsis thaliana
Source: Gene Ontology annotations
Aspect: molecular function
Evidence codes: IDA direct assay; IEA electronic annotation; IMP mutant phenotype

Enables the transfer of sucrose from one side of a membrane to the other. Sucrose is the disaccharide O-beta-D-fructofuranosyl-(2->1)-alpha-D-glucopyranoside, a sweet-tasting, non-reducing sugar isolated industrially from sugar beet or sugar cane.

Genes annotated directly (12):
- TMT1 (tonoplast monosaccharide transporter1): enables, IDA PMID:21668536
- SWEET12 (bidirectional sugar transporter SWEET12-like protein): enables, IDA PMID:22157085; IEA
- SUT2 (sucrose transporter 2): enables, IDA PMID:11135120
- SWEET14 (Nodulin MtN3 family protein): enables, IDA PMID:22157085; IEA
- SUT4 (sucrose transporter 4): enables, IMP PMID:10948254; IEA
- SWEET10 (Nodulin MtN3 family protein): enables, IDA PMID:22157085; IEA
- SUC9 (sucrose-proton symporter 9): enables, IDA PMID:17098854; IEA
- SWEET16 (Nodulin MtN3 family protein): enables, IDA PMID:24028846
- SWEET11 (Nodulin MtN3 family protein): enables, IDA PMID:22157085; IEA
- SWEET13 (Nodulin MtN3 family protein): enables, IDA PMID:22157085; IEA
- SWEET9 (Nodulin MtN3 family protein): enables, IDA PMID:24670640; IEA
- SAG29 (senescence-associated gene 29): enables, IDA PMID:22157085; IEA

Genes annotated directly: enables, IEA (6):
- SUC1 (sucrose-proton symporter 1)
- SUC2 (sucrose-proton symporter 2)
- SUC5 (Major facilitator superfamily protein)
- SUC6 (sucrose-proton symporter 6)
- SUC7 (sucrose-proton symporter 7)
- SUC8 (sucrose-proton symporter 8)

Further genes annotated to more specific terms (1):
- STP4 (sugar transporter 4)

Identifier: GO:0008515
Synonyms: sucrose permease (PTS) activity
Parent terms: is a disaccharide transmembrane transporter activity
Child terms with annotated genes: sucrose:monoatomic cation symporter activity (10)
